Disease: Tongue Neoplasms
Species: Xenopus tropicalis
Database: Alliance of Genome Resources disease annotations
Description: Tumors or cancer of the TONGUE.
Identifier: DOID:9005873
Synonyms: tongue neoplasm; tongue neoplasms
Parent terms: is a tongue disease; is a Mouth Neoplasms
Child terms with annotated genes: congenital heart defects, hamartomas of tongue, and polysyndactyly (1); tongue cancer (42)
Evidence codes: IEA electronic annotation

Associated genes (2):
- fgfr3 (fibroblast growth factor receptor 3 (achondroplasia, thanatophoric dwarfism)): marker via orthology, IEA based on FGFR3 (Hsa)
- rictor (RPTOR independent companion of MTOR, complex 2): marker via orthology, IEA based on RICTOR (Hsa)

Further genes annotated to more specific terms (43):
hgf, fancm, fancg, slc7a11, il10, ccnd1, bcl2, birc2, slc1a5, junb, jun, erbb4, slc7a5, gja1, wdpcp, fancf, fosl1, cdkn1a, fancbl, ifng, fanci, jund, adipoq, sox2, tp53,
fosb, slc3a2, bub1b, erbb3, fancl, jak3, cav2, map2k4, fancc, brinp3, mtus1, met, fubp1, ada.2, mmp9.2, fosl2, fos, ada
